# negative regulation of protein kinase activity

Organism: Sus scrofa
Source: Gene Ontology annotations
Aspect: biological process
Evidence codes: ISS sequence or structural similarity

Any process that stops, prevents, or reduces the frequency, rate or extent of protein kinase activity.

Genes annotated directly (1):
- PPIA (peptidylprolyl isomerase A): involved in, ISS

Further genes annotated to more specific terms (3):
- ERRFI1 (ERBB receptor feedback inhibitor 1)
- AIDA (axin interactor, dorsalization associated)
- PRKAR2A (protein kinase cAMP-dependent type II regulatory subunit alpha)

Identifier: GO:0006469
Synonyms: down regulation of protein kinase activity; down-regulation of protein kinase activity; downregulation of protein kinase activity
Parent terms: is a negative regulation of protein phosphorylation; is a negative regulation of kinase activity; is a regulation of protein kinase activity
Child terms with annotated genes: negative regulation of protein tyrosine kinase activity (1); negative regulation of protein serine/threonine kinase activity (2)
